PMC3324026 F1
Homo sapiens, Enrichr library PFOCR Pathways 2023

Study: PMC3324026
Set type: genes read from a pathway figure of a published paper
Resource: https://pfocr.wikipathways.org/

Genes (10):
TSC1, RHEB, BRAF, PTEN, PDK1, RICTOR, TSC2, MTOR, ALK, AR
